microRNA set: GO0051642 centrosome localization
Species: Mus musculus
Database: miEAA, miRWalk GO mature

microRNAs (10):
- mmu-miR-149-5p
- mmu-miR-17-5p
- mmu-miR-181a-5p
- mmu-miR-223-3p
- mmu-miR-24-3p
- mmu-miR-26a-5p
- mmu-miR-30e-5p
- mmu-miR-340-5p
- mmu-miR-425-5p
- mmu-miR-758-3p
